# Wnt signaling, canonical pathway

Organism: Homo sapiens
Source: Rat Genome Database Pathway Ontology annotations
Evidence codes: EXP inferred from experiment; IDA direct assay; IMP mutant phenotype; ISO sequence orthology; TAS traceable author statement

The Wnt signaling pathway is involved in many developmental processes. In the conventional or canonical Wnt pathway, beta-catenin is a central component required for the transcriptional control of Wnt signaling target genes.

Genes annotated directly (63):
- APC (APC regulator of Wnt signaling pathway): EXP from PID; TAS PMID:18432252
- AXIN1 (axin 1): EXP from PID; TAS PMID:18432252
- AXIN2 (axin 2): TAS PMID:18432252
- BTRC (beta-transducin repeat containing E3 ubiquitin protein ligase): TAS PMID:18432252
- CREBBP (CREB binding lysine acetyltransferase): TAS PMID:16793760
- CSNK1A1 (casein kinase 1 alpha 1): TAS PMID:18432252
- CSNK1G1 (casein kinase 1 gamma 1): EXP from PID; TAS PMID:18432252
- CTNNB1 (catenin beta 1): EXP from PID; TAS PMID:18432252; ISO PMID:16478782; 1 more
- DKK1 (dickkopf Wnt signaling pathway inhibitor 1): TAS PMID:17143291; ISO PMID:18432252
- DKK2 (dickkopf Wnt signaling pathway inhibitor 2): TAS PMID:17143291
- DKK4 (dickkopf Wnt signaling pathway inhibitor 4): TAS PMID:17143291
- DVL1 (dishevelled segment polarity protein 1): EXP from PID; ISO PMID:16478782
- FRZB (frizzled related protein): TAS PMID:23085770
- FZD1 (frizzled class receptor 1): ISO PMID:15923619
- FZD10 (frizzled class receptor 10): ISO PMID:15923619
- GSK3B (glycogen synthase kinase 3 beta): EXP from PID; TAS PMID:18432252; ISO PMID:16478782; 1 more
- KREMEN1 (kringle containing transmembrane protein 1): ISO PMID:17143291
- KREMEN2 (kringle containing transmembrane protein 2): ISO PMID:17143291
- LEF1 (lymphoid enhancer binding factor 1): TAS PMID:18432252; ISO PMID:10528152
- LGR4 (leucine rich repeat containing G protein-coupled receptor 4): TAS PMID:23085770
- LGR5 (leucine rich repeat containing G protein-coupled receptor 5): TAS PMID:23085770
- LRP5 (LDL receptor related protein 5): TAS PMID:18432252; ISO PMID:15923619
- LRP6 (LDL receptor related protein 6): EXP from PID; TAS PMID:18432252
- NDP (norrin cystine knot growth factor NDP): TAS PMID:23085770
- PORCN (porcupine O-acyltransferase): TAS PMID:23439944
- RNF43 (ring finger protein 43): TAS PMID:23151663
- RSPO1 (R-spondin 1): TAS PMID:23151663
- RSPO2 (R-spondin 2): TAS PMID:23151663
- RSPO3 (R-spondin 3): TAS PMID:23151663
- RSPO4 (R-spondin 4): TAS PMID:23151663
- SFRP1 (secreted frizzled related protein 1): TAS PMID:23085770
- SFRP2 (secreted frizzled related protein 2): TAS PMID:23085770
- SFRP4 (secreted frizzled related protein 4): TAS PMID:23085770
- SFRP5 (secreted frizzled related protein 5): TAS PMID:23085770
- SMARCA4 (SWI/SNF related BAF chromatin remodeling complex subunit ATPase 4): TAS PMID:16793760
- SOST (sclerostin): TAS PMID:23085770
- SOSTDC1 (sclerostin domain containing 1): TAS PMID:23085770
- TCF7 (transcription factor 7): ISO PMID:10528152
- TCF7L1 (transcription factor 7 like 1): ISO PMID:10528152
- TCF7L2 (transcription factor 7 like 2): ISO PMID:10528152
- TSC2 (TSC complex subunit 2): ISO PMID:12511557
- WIF1 (Wnt inhibitory factor 1): TAS PMID:18432252
- WLS (Wnt ligand secretion mediator): TAS PMID:23439944
- WNT1 (Wnt family member 1): IDA PMID:20848229; TAS PMID:18765832
- WNT10A (Wnt family member 10A): TAS PMID:18765832; ISO PMID:15789446
- WNT10B (Wnt family member 10B): IMP PMID:16477437; TAS PMID:18765832
- WNT11 (Wnt family member 11): TAS PMID:18765832
- WNT16 (Wnt family member 16): TAS PMID:18765832
- WNT2 (Wnt family member 2): TAS PMID:18765832
- WNT2B (Wnt family member 2B): TAS PMID:18765832
- WNT3 (Wnt family member 3): TAS PMID:18765832
- WNT3A (Wnt family member 3A): EXP from PID; TAS PMID:18765832; ISO PMID:15789446
- WNT4 (Wnt family member 4): TAS PMID:18765832
- WNT5A (Wnt family member 5A): TAS PMID:18765832
- WNT5B (Wnt family member 5B): TAS PMID:18765832
- WNT6 (Wnt family member 6): TAS PMID:18765832
- WNT7A (Wnt family member 7A): TAS PMID:18765832; ISO PMID:16164600
- WNT7B (Wnt family member 7B): TAS PMID:18765832; ISO PMID:15923619; ISO PMID:16164600
- WNT8A (Wnt family member 8A): TAS PMID:18765832
- WNT8B (Wnt family member 8B): TAS PMID:18765832
- WNT9A (Wnt family member 9A): TAS PMID:18765832; ISO PMID:16818445
- WNT9B (Wnt family member 9B): TAS PMID:18765832
- ZNRF3 (zinc and ring finger 3): TAS PMID:23151663

Genes annotated directly: EXP from PID (12):
- RANBP3 (RAN binding protein 3)
- FZD5 (frizzled class receptor 5)
- CAV1 (caveolin 1)
- GSK3A (glycogen synthase kinase 3 alpha)
- CUL3 (cullin 3)
- PI4K2A (phosphatidylinositol 4-kinase type 2 alpha)
- NKD2 (NKD inhibitor of Wnt signaling pathway 2)
- DVL2 (dishevelled segment polarity protein 2)
- DVL3 (dishevelled segment polarity protein 3)
- PIP5K1B (phosphatidylinositol-4-phosphate 5-kinase type 1 beta)
- KLHL12 (kelch like family member 12)
- PPP2R5A (protein phosphatase 2 regulatory subunit B'alpha)

Further genes annotated to more specific terms (1):
- MAP3K1 (mitogen-activated protein kinase kinase kinase 1)

Identifier: PW:0000201
Parent terms: is a Wnt signaling pathway
Child terms with annotated genes: altered Wnt signaling, canonical pathway (8)
